# Cardiomegaly

Organism: Rattus norvegicus
Source: miEAA, MNDR mature

microRNAs (1):
rno-miR-101a-3p
